Phenotype: hyphal growth: delayed
Species: Candida albicans SC5314
Database: Candida Genome Database phenotype annotations

Genes whose perturbation gives this phenotype (7):
- CAALFM_C111930WA (uncharacterized protein): null, homozygous diploid, classical genetics, liquid Spider or YPD+10% FBS, delayed start of hyphal development PMID:36262330
- GPA2 (guanine nucleotide-binding protein subunit alpha): activation, heterozygous diploid, classical genetics, liquid serum-containing medium PMID:15302825
- PEP7 (Pep7p): null, homozygous diploid, classical genetics, pH-induced hyphal growth PMID:17005990
- RSR1 (Ras family GTPase): null, homozygous diploid, classical genetics, serum-containing medium PMID:9308185
- RVS167 (amphiphysin): null, homozygous diploid, classical genetics, serum-containing medium at 37 deg C PMID:19596778
- SOD1 (superoxide dismutase): null, homozygous diploid, classical genetics, Spider medium PMID:12427960
- VPS34 (phosphatidylinositol 3-kinase): null, homozygous diploid, classical genetics, liquid serum-containing medium, liquid Spider medium at 37 d PMID:11065354
